# autosomal dominant nonsyndromic deafness 12

Organism: Rattus norvegicus
Source: Rat Genome Database disease ontology annotations
Evidence codes: ISO sequence orthology; ISS sequence or structural similarity

An autosomal dominant nonsyndromic deafness that is characterized by prelingual onset and mid-frequency hearing loss and has material basis in mutation in the TECTA gene on chromosome 11q23.

Genes annotated directly (1):
- Tecta (tectorin alpha): ISO from CTD; ISO from OMIM; ISS from MouseDO

Identifier: DOID:0110544
Synonyms: autosomal dominant deafness 12; autosomal dominant deafness 8; autosomal dominant deafness 8/12; AUTOSOMAL DOMINANT NONSYNDROMIC HEARING LOSS 12; DFNA12; DFNA8
Parent terms: is a autosomal dominant nonsyndromic deafness
